Organism: Homo sapiens
Source: singleCellBase
Tissue: Kidney

Markers, PMID 30789893 (7):
- ANPEP (alanyl aminopeptidase, membrane)
- CLDN1 (claudin 1)
- CLDN2 (claudin 2)
- CUBN (cubilin)
- LRP2 (LDL receptor related protein 2)
- SLC13A1 (solute carrier family 13 member 1)
- SLC34A1 (solute carrier family 34 member 1)

Cell type: Early proximal tubule, Kidney
Papers: Single-cell transcriptomics reveals gene expression dynamics of Human fetal kidney development
